Organism: Rattus norvegicus
Source: Reactome, Enrichment Map gene sets
Note: members projected from human orthologs

Genes (15):
Bcl7a Dpf3 Smarcb1 Ss18 Smarcd1 Smarce1 Actl6a Smarca4 Arid1b Bcl7b Ss18l1 Actb Arid1a Smarca2 Smarcc1

Pathway: Formation of the canonical BAF (cBAF) complex
Identifier: 10187233
